PMC10987323__F10
Homo sapiens, Harmonizome dataset PFOCR Pathway Figure Associations 2024

MtETC in M2 macrophage polarization (Pathway Figure Optical Character Recognition, )

Study: PMC10987323
Link: https://pfocr.wikipathways.org/figures/PMC10987323__F10.html
Set type: pathway
Association: protein-pathway associations extracted from figures in published literature
Measurement: association by literature curation

Genes (7):
- IL4R (interleukin 4 receptor)
- CD36 (CD36 molecule (CD36 blood group))
- GLS (glutaminase)
- STAT6 (signal transducer and activator of transcription 6)
- F2 (coagulation factor II, thrombin)
- PFKFB1 (6-phosphofructo-2-kinase/fructose-2,6-biphosphatase 1)
- MTOR (mechanistic target of rapamycin kinase)
